Organism: Homo sapiens
Source: TFLink, small- and large-scale evidence

Targets (475):
AAR2 AARS2 ABCC5 ABCE1 ACTR3 ADAP2 ADAT2 ADGRL1 ADPGK ADPRHL1 ADPRM ADRA1A AGBL5 AGK AIFM1 ALG10 ALG10B ALKBH3 ANAPC10 ANAPC5 ANKRD13A ANO8 AP3S2 ARL1 ARL5B
ARMH3 ASCC1 ATF7IP ATN1 AURKAIP1 B3GAT3 B4GALT3 BANF1 BBS1 BMS1 BPNT1 BRD2 BRF2 BUB1B BUD31 C12orf76 C17orf75 C19orf53 C3orf38 CAB39L CACYBP CALM1 CALM2 CALM3 CAPS2
CASP7 CASTOR1 CBLL1 CBX3 CCAR2 CCDC163 CCDC32 CCDC59 CCDC77 CCDC88A CCNC CCNL1 CDC16 CDC42SE1 CDK5RAP1 CENPU CFAP20 CFAP418 CGGBP1 CHD9 CIAO3 CIB1 CLIP1 COASY COMMD2
COMMD9 COPS2 COPS7B COQ4 COX16 CRHR1 CSTF2T CTNNB1 CUL4A CWC27 CYP1A1 DCP1A DCPH1 DCXR DDIT4 DDN DDX41 DDX51 DDX55 DHX33 DMAP1 DNAJC10 DNAJC25 DNAJC25-GNG10 DNAJC6
DPP9 DPY19L4 DRG2 DSTYK DTWD1 DUS1L EDC4 EFCAB7 EIF1AD EIF3F EIF4E3 ELFN2 EME2 EML2 ENPP3 EPS15 EXD3 EXOC2 EXOSC3 FAAH FAM185A FAM227B FAN1 FBXO7 FEM1B
FRA10AC1 FZD1 GABARAP GABPB2 GADD45B GALK2 GARS1 GBA1 GEMIN7 GET3 GFI1 GFM2 GINS3 GNB2 GPC6 GSTCD GTF2B GTF2H4 GTF3C3 GTF3C5 GTPBP3 GUCD1 GUK1 H2AC11 H2BC15
H4C1 HDGF HELQ HEXIM2 HINT3 HIRA HLA-DMA HMGB1 HNRNPA2B1 HYCC2 IFT56 ING4 INO80C INTS12 INTS14 INTS5 IPO4 ISY1 ITGB3BP JMJD4 KANSL1 KBTBD4 KCTD5 KDM1A KDM5A
KDM5C KDSR KLHL22 KNL1 KPTN KRR1 KRTDAP LAS1L LRP3 LRRC49 LSG1 LYSMD1 LZIC MAN2C1 MAP3K7 MARK4 MATR3 MBTPS2 MCAT MCEE MCM3AP MDH1 MED18 MED23 MED9
METTL15 METTL25 METTL9 MICAL3 MINPP1 MITD1 MLEC MMACHC MNAT1 MPHOSPH10 MPLKIP MRPL1 MRPL30 MRPL39 MRPL40 MRPL44 MRPL48 MRPS16 MRPS18B MRPS18C MRPS23 MRPS31 MRPS34 MTF2 MTIF2
MTMR9 MTRF1 MZF1 NACA NCBP3 NDUFA12 NDUFA13 NDUFAF1 NDUFB3 NDUFC2 NDUFC2-KCTD14 NDUFS3 NDUFS7 NIF3L1 NKAP NME1 NME2 NMNAT1 NOC4L NOP16 NOSIP NOXA1 NPLOC4 NR1H2 NR2F1
NSA2 NSFL1C NSL1 NSUN6 NUDT3 NUF2 NUP107 NUP155 NUP43 OBI1 OGT PAAT PAFAH1B3 PAFAH2 PAXBP1 PCBP2 PCID2 PCLAF PDE4A PDE6D PEX13 PEX3 PEX39 PFKM PGM2L1
PIGL PKD2L2 PLCB4 PLEKHG2 PLEKHM3 PLK1 PML POLR1F POLR3B POU2F2 PPFIA3 PPHLN1 PPIL3 PPP1R10 PPP6R1 PRDX5 PRMT5 PROX1 PRPSAP2 PRRG2 PRSS27 PSENEN PSMB6 PSMF1 PSORS1C1
PSTK PUS10 RAB2B RABGAP1L RAG1 RAI1 RALGAPB RBBP5 RBM28 RBM42 RGS5 RMND1 RNASE11 RNF207 RNF6 RPL13 RPL26L1 RPL36 RPL38 RPL8 RPS2 RPS7 RRP15 RSPO2 RTTN
SAR1B SCNM1 SCO1 SEC22B SELENOH SENP1 SERP1 SETD5 SETDB2 SF3A3 SFSWAP SGF29 SIL1 SIRT4 SLC24A1 SLC26A11 SLC27A5 SLC33A1 SLC39A13 SLC39A3 SLC4A1AP SLC60A1 SLX9 SMARCD1 SMARCD2
SMG5 SMG7 SMG8 SNAP23 SNAP47 SNRNP27 SNRPD3 SPAG8 SPOCD1 SREK1IP1 SRP9 SSBP1 SSBP2 STAT1 STAT3 STAT4 STOML1 STX16 STX16-NPEPL1 STX18 SUGCT SUPT5H SUPT7L SURF6 SV2B
TACO1 TARS2 TATDN3 TBC1D19 TBC1D31 TBL3 TEFM THAP10 THEM4 THUMPD1 TIMM29 TJP3 TLE6 TMEM101 TMEM242 TMEM259 TMEM267 TMEM40 TMEM41A TMEM79 TMUB2 TOB2 TOP3B TOR1AIP1 TOX4
TP53 TPM3 TPRKB TRAF6 TRIM59 TRIP4 TRMT112 TRUB2 TSLIG3B TSPAN10 TSSK6 TTC38 TTC4 TUBA1B TUBGCP3 TUT1 TVP23B U2AF1L4 UBB UBE2F UBE2F-SCLY USP30 USPL1 UTP3 VARS2
VPS13B VPS25 VPS36 VPS51 VPS9D1 VTA1 WDPCP WDR11 WDR24 WDR31 WDR36 WDR70 WDR83 WDR83OS WDR89 WNT2B WRAP53 WWOX YBEY YIPF2 YJU2 ZBTB35 ZBTB40 ZBTB45 ZCRB1
ZER1 ZFP14 ZMYM4 ZNF106 ZNF165 ZNF221 ZNF225 ZNF227 ZNF233 ZNF276 ZNF282 ZNF302 ZNF391 ZNF461 ZNF490 ZNF569 ZNF570 ZNF579 ZNF580 ZNF581 ZNF582 ZNF688 ZNF689 ZNF775 ZNF791

Transcription factor: ZNF784 (zinc finger protein 784)
